Organism: Homo sapiens
Source: Rat Genome Database Pathway Ontology annotations
Evidence codes: EXP inferred from experiment

Genes annotated directly: EXP from SMPDB (29):
AKR1C3, ALOX12, ALOX12B, ALOX15, ALOX15B, ALOX5, CBR1, CYP2B6, CYP2C8, CYP2E1, CYP2J2, CYP2U1, CYP4A11, CYP4F2, CYP4F3, CYP4F8, EPHX2, GGT1, GPX1, LTA4H, LTC4S, PLA2G4B, PRXL2B, PTGDS, PTGES,
PTGIS, PTGS1, PTGS2, TBXAS1

Pathway: ketorolac pharmacodynamics pathway
The pathway of ketorolac-target interaction and of the biochemical or physiological responses to drug. The drug is a non-selective cyclooxygenase (COX) inhibitor used for short-term management of moderate to severe pain. Genetic variations can cause differences in the response of the organism to the drug.
Identifier: PW:0001968
Parent terms: is a ketorolac drug pathway
